GO term: N-acylphosphatidylethanolamine-specific phospholipase D activity
Species: Xenopus tropicalis
Database: Gene Ontology annotations
Description: Catalysis of the reaction: an N-acyl-1,2-diacyl-sn-glycero-3-phosphoethanolamine (NAPE) + H2O = an N-acylethanolamine (NAE) + a 1,2-diacyl-sn-glycero-3-phosphate + H+.
Identifier: GO:0070290
Synonyms: N-acyl-phosphatidylethanolamine-specific phospholipase D activity; NAPE-specific phospholipase D activity
Parent terms: is a D-type glycerophospholipase activity
Aspect: molecular function
Evidence codes: IBA biological aspect of ancestor; IEA electronic annotation

Genes annotated directly (1):
- napepld (N-acyl phosphatidylethanolamine phospholipase D): enables, IEA; IBA
